Organism: Sus scrofa
Source: Gene Ontology annotations
Aspect: molecular function
Evidence codes: IBA biological aspect of ancestor

Genes annotated directly: enables, IBA (4):
- AKR1C1 (aldo-keto reductase family 1, member C1)
- AKR1C2 (putative aldo-keto reductase family 1 member C2)
- AKR1C3 (aldo-keto reductase family 1 member C3)
- AKR1D1 (aldo-keto reductase family 1 member D1)

GO term: ketosteroid monooxygenase activity
Catalysis of the reaction: O2 + NADPH + progesterone = H2O + NADP+ + testosterone acetate.
Identifier: GO:0047086
Parent terms: is a oxidoreductase activity, acting on paired donors, with incorporation or reduction of molecular oxygen, NAD(P)H as one donor, and incorporation of one atom of oxygen
